cap-dependent translational initiation
Rattus norvegicus, Gene Ontology annotations

The process where the cap structure, composed of a 7- methylguanosine (m7G) group and associated cap-binding proteins, located at the 5' end of an mRNA molecule, which serves as a molecular tag that marks the spot where the 40S ribosomal subunit, is recruited and will then scan in a 5' to 3' direction until an AUG codon is encountered in an appropriate sequence context to initiate mRNA translation.

Identifier: GO:0002191
Parent terms: is a cytoplasmic translational initiation
Aspect: biological process
Evidence codes: IEA electronic annotation; ISO sequence orthology; ISS sequence or structural similarity

Genes annotated directly (3):
- Slbp (stem-loop histone mRNA binding protein): involved in, IEA; ISO
- Eif3d (eukaryotic translation initiation factor 3, subunit D): involved in, ISS; IEA; ISO
- Mif4gd (MIF4G domain containing): involved in, IEA; ISO
